Transcription factor: DBP (D-box binding PAR bZIP transcription factor)
Species: Homo sapiens
Database: ChEA3 tissue library, urinary
Content: genes co-expressed with the factor in samples of this tissue

Co-expressed genes (300):
FAM221B, ABCB5, CYLC1, NMNAT1P5, RP11-529A4.12, RP11-24M17.5, BPIFA3, RFPL4AP1, TMC5, AL022578.1, OR52J2P, ZSWIM2, REXO1L12P, IGLVIV-65, Z95114.7, U91328.2, SPATS1, RP11-49P4.7, AC004066.2, CH17-39B16.2, C19orf48P, MARK2P6, SAXO1, DIRC1, RPL12P39,
FGF6, RP11-493E3.2, GXYLT1P2, CUL1P1, RP11-475E11.9, RPS3AP41, OPALIN, LA16C-306E5.1, RP11-109L13.5, AC104389.2, AD000671.6, RFESD, RP11-76E16.2, RP4-808O4.2, KNCN, RP11-257K9.8, RP11-262M14.2, RP11-66N5.2, RP3-407E4.3, CTD-2554C21.1, SETP5, RP11-342F17.2, CENPCP1, RP3-468K18.7, RP11-119H12.5,
MTND2P16, RBM14-RBM4, RP11-1099M24.8, HSPE1P5, ZNF324B, PMS2P2, AP000857.2, RP11-435I10.5, RP4-575N6.2, HES7, PMS2P7, CTD-2192J16.24, CTD-2560C21.1, RAC1P1, RP11-481H12.1, MTND4LP30, H2BC6, PAGE4, USP12PX, AC009517.2, TRAV13-2, CTD-2006C1.13, PPP1R26P4, AC005559.3, C19orf67,
RP11-540D14.8, C2CD4B, RP5-890O15.3, RP11-210K20.6, RP11-701H24.9, PABPC1P12, RP11-236P24.1, ZNF75A, GOLGA6B, CYP11B2, UBAP2, SLC22A10, SNHG32, H3C6, RP11-584P21.4, AC078899.3, AL358852.1, NDUFS7, CYB5D2, MAGED4, TCF3P1, SEPTIN7P9, CTC1, CLDND2, FUT7,
SDR42E2, PROCA1, CTD-2553L13.7, ETV2, NEK8, UST, AC010522.1, RP11-345J4.3, ZBED8, COQ10BP2, SHF, FSD2, HOXB1, H2BC15, FSCB, H2BC7, AC104389.1, CTD-2515H24.1, RPL21, Z83313.1, KLF4P1, HES5, SUMO2P17, C17orf78, HPGDS,
FDXACB1, ZNF628, RP11-618N24.1, EEF1A1P33, RP11-201K10.3, AOC4P, TTC33, LIN37, ZNF566, HSPB3, RP11-229P13.27, H4C9, C12orf57, RP11-490H24.5, RP11-1084J3.1, WRAP53, MADCAM1, CCT6B, RPE65, TBX5, ZNF540, RPL21P120, CSRP3, LNP1, MRPL55,
RAP2CP1, RBMX, RP11-178C3.8, RP11-255B23.1, DDTP1, C19orf44, GPR62, BLTP3A, CASP5, RP11-628J14.1, MRPS28, H2AC8, FAM86GP, HOXD12, RPL31P58, CSKMT, RPL23A, TMUB2, HTATSF1P1, LRRC37A3, FCF1P5, CBX3P9, TRO, RP11-196G11.1, MORN5,
DEFA3, CRYZP2, ZNF575, RTL1, FAM90A17, TPMTP1, AC004386.4, ING1, MAPK9, PABIR3, RABGGTB, CTD-2105E13.6, AC004980.7, MYBPH, TBX4, SLC38A6, H3C11, RP11-54F2.1, CH17-270A2.2, EFCAB8, AC018892.9, HOXA10-HOXA9, TMEM107, MXRA5Y, INHBC,
CDKL1, ANKRD34A, WBP2NL, LRRN4CL, ASB2, AMER3, LRP2BP, AMYP1, BIN3, ZNF565, TMEM253, RP11-383F6.1, RMND5B, C10orf105, CCAR1, H2BC10, MPL, NXPE1, NOP58, PDGFRL, RP11-401N16.2, ANAPC15, CTD-2349B8.1, RIMBP3B, RP11-211G3.2,
SKIDA1, ZNF570, FP325331.1, LDB3, U2AF1L4, SNHG33, RP11-259P6.3, AQP10, CDNF, RP11-380I10.2, RHOQP2, GNL3, H4C15, CTA-351J1.1, SYNPO2L, LTC4S, BOLA1, GTF2IRD1P1, IRGM, BORCS6, H2BC8, NPIPB7, TTC23, SCAND3, SFXN5,
FLJ42102, MINDY4, ZSWIM1, RP11-446H18.1, IFT20, DCLRE1C, MYF6, MRPL37P1, CTD-3222D19.2, NWD1, SCUBE2, MTERF2, ODCP, RP11-347C12.3, PPP1R3G, MIP, HMGB3P22, TBC1D23, CTD-3006G17.2, CTD-2021A8.2, HSD17B7P2, GALK2, CEACAM22P, CLEC11A, FAM163B,
POU2F3, IHO1, DOK2, RP11-154D6.2, AC000089.3, SLC15A5, ATG10, MAB21L1, RP11-397J20.1, ACTL10, KLHL34, VN1R2, ITGB1BP2, EP400P1, H3C8, GPR26, MIEF2, CCDC60, KLHL35, FAAP24, THAP6, MUSK, TMPRSS5, SLC16A14, CEP83
